MPNST-724
Homo sapiens, Enrichr library DepMap CRISPR GeneDependency CellLines 2023

Set type: genes whose CRISPR knockout reduces the fitness of a cancer cell line
Resource: https://depmap.org/

Genes (353):
PDCD6IP, CEPT1, ALG6, VTI1B, DNAJC19, KRTAP5-1, TIPARP, TEAD1, SMPD4, ELMO2, ARHGEF7, PYM1, GJA3, HEXIM1, EMC1, PTAR1, ACSL3, BCL10, CTC1, C18ORF21, DPH2, BRCA1, TRIR, RANBP3, NSMCE1,
SLMAP, VPS52, PSMG1, BRAT1, KLF16, JUN, KDSR, ITGAV, SPTSSA, PTK2, EMC4, BRD2, CIMAP3, INTS13, EGLN1, UBA5, MBTPS2, MPRIP, ELOF1, CKS2, CCDC144A, UBIAD1, PDCL, DRAP1, VPS54,
ESCO2, ZEB2, ATP6V0A1, PXN, KRTAP5-3, XRCC1, NUDCD2, CUL2, GPATCH1, PLEKHM1, EIF5B, PRUNE1, VCL, SAP130, PNISR, NCKAP1, NSMCE2, CDIN1, C9orf78, KRAS, HNRNPA1, PRKRIP1, VPS16, MRE11, HEATR3,
ABHD15, MON2, TNPO1, FERMT2, NUTM2A, INTS10, DOLK, TECR, ACACA, MIOS, H2AC7, SEPSECS, PNKP, SAMD4B, BMPR1A, BCAR3, UFM1, CIRSR, PTBP1, LSM12, TSPYL5, LCE1B, DDA1, POLR1G, LPAR1,
ARF1, CWF19L1, RNASEH2A, TIPRL, TRMT6, ITGB5, SRC, PRCC, WDR73, INTS15, POLE4, CCDC22, HSD17B12, SOS1, GCN1, RAD51B, PPP6R3, UBA6, BCAR1, MGAT1, CEP55, ADAT3, ATAD5, CTDNEP1, WARS2,
CWC25, CMIP, TIMM8A, CD44, TUBE1, DPM1, TGFBRAP1, ZC3H10, CCDC12, RANBP1, METTL1, PAK2, ADAM11, C3orf38, PTPN1, CERS2, NSMCE4A, LENG1, SUZ12, LMNA, CASC3, CCDC6, UBE4B, ZNHIT1, ZFP36L1,
ZW10, DPY30, YTHDF2, SLC25A37, TBL1XR1, OR4C46, PDCD5, WASHC3, OR4K1, LRRC37B, NASP, DICER1, LGALS9, VMA21, ICE2, PC, CHCHD5, OXSM, PSTK, ILK, WAC, POM121, SMARCC2, FGFR1OP2, HNRNPUL2,
DDX19A, FOXK1, RTRAF, SREBF1, EAF1, PARN, G6PD, NDUFA13, PRDM10, DET1, CCDC93, NKAPD1, RICTOR, ENDOG, GGNBP2, KIF14, H3-3B, BARD1, SPATA31A7, ELAVL1, PPP6C, UFL1, ARPC2, LRRC37A3, TSLIG3B,
TOR2A, MED24, LIN7C, EFR3A, PRAMEF18, NCOA4, AP1G1, GOLGA8R, H2BC3, RHOA, C1D, ADAT2, BLTP2, DPH1, EEFSEC, ZC3H13, AASDHPPT, FOSL1, UTP14A, POLE3, WAPL, ZBTB7A, CHTF8, CPD, SOCS3,
MED7, RTTN, INTS14, LSM14A, KIFBP, AAAS, MTF1, TLN1, ABHD17A, RSPH9, TPRKB, RIC8A, UBB, RAB10, PDCL3, EXOC8, RAB7A, ZRANB2, COASY, MCMBP, YJEFN3, ZNRD2, ZFP36L2, AMY2A, BET1,
RELA, FRS2, RBM33, LEMD2, ORC3, TEAD3, AGAP9, SOWAHC, UBALD1, CHTF18, COMMD2, GET1, DDX1, FCHO2, TMSB10, ALG10B, GTF3C6, TEN1, TADA3, PI4KB, OST4, NDE1, EIF2AK4, HEMK2, LUC7L2,
COP1, FASN, ARID4B, HUS1, STN1, DROSHA, ODR4, YAP1, BAP1, GOLT1B, KIF18B, SNRNP48, ALG8, PGLS, PKN2, SPAG5, NACA2, CAMLG, LRRC37A2, ASNS, SLC33A1, HNRNPA2B1, VPS45, RGPD4, CYB5R4,
NR2C2AP, DNLZ, C1QTNF4, MATR3, DPM3, AIFM1, C19orf25, KDM8, SEC23A, SCNM1, SAFB, ESRRA, ARID1A, ENO1, RPP25L, NUP58, CNN2, RSU1, ARHGAP11A, H3-4, PDS5B, PRDX2, TSLIG2, KRTCAP2, USE1,
TRIT1, RBSN, TWF1, FGFR1, ATXN10, SVBP, SPECC1L, STAMBP, UFC1, CRK, TRMT61A, PPIH, TBC1D28, MAPKAP1, COG4, RNASEH2C, TXNRD1, VPS29, RAB5C, TSEN34, NUP35, PTTG1, H3C11, COMMD3, GPI,
VEZT, DSCC1, CSDE1
